nerve
Drosophila melanogaster, Alliance of Genome Resources curated wild-type expression

A bundle of axons connecting the peripheral nervous system to the central nervous system.

Identifier: FBbt:00005105
Parent terms: is a neuron projection bundle; part of peripheral nervous system
Child terms with annotated genes: embryonic/larval optic stalk (44); optic nerve (18); supraesophageal nerve (32); subesophageal nerve (13); larval intersegmental nerve (25); larval segmental nerve (26); prothoracic nerve (2); mesothoracic nerve (6); metathoracic nerve (2); abdominal nerve (20); embryonic/larval recurrent nerve (2); embryonic/larval head nerve (16); adult leg nerve (1); nervus corporis cardiaci (3); frontal nerve (2); labial nerve (4); maxillary nerve (6)

Genes expressed here (2):
- l(3)H94 (lethal (3) H94): (embryonic stage 17, in situ reporter) PMID:9331349; (third instar larval stage, in situ reporter) PMID:9331349; 2 more
- Lac (Lachesin): (embryonic stage 15, RNA in situ) PMID:16682215

Further genes annotated to more specific terms (128):
- abd-A (abdominal A)
- Abi (Abelson interacting protein)
- alphaTub85E (alpha-Tubulin at 85E)
- amn (amnesiac)
- Ank2 (Ankyrin 2)
- Appl (beta amyloid protein precursor-like)
- arm (armadillo)
- AstA (Allatostatin A)
- B-H1 (BarH1)
- bdl (borderless)
- betaTub60D (beta-Tubulin at 60D)
- bi (bifid)
- bon (bonus)
- CadN (Cadherin-N)
- Calx (Na/Ca-exchange protein)
- ChAT (Choline acetyltransferase)
- chp (chaoptin)
- Clk (Clock)
- Con (Connectin)
- Ddc (Dopa decarboxylase)
- Dg (Dystroglycan)
- dimm (dimmed)
- disco (disconnected)
- Doa (Darkener of apricot)
- dpr1 (defective proboscis extension response 1)
- Dscam1 (Down syndrome cell adhesion molecule 1)
- dsx (doublesex)
- Dys (Dystrophin)
- e (ebony)
- Eaat2 (Excitatory amino acid transporter 2)
- eve (even skipped)
- Fas1 (Fasciclin 1)
- Fas2 (Fasciclin 2)
- Fmr1 (Fragile X messenger ribonucleoprotein 1)
- FMRFa (FMRFamide)
- for (foraging)
- fra (frazzled)
- futsch (futsch)
- Galphao (G protein alpha subunit o)
- Galphas (G protein alpha subunit s)
- Gli (Gliotactin)
- Gr2a (Gustatory receptor 2a)
- Gr32a (Gustatory receptor 32a)
- Gr43a (Gustatory receptor 43a)
- Gr64e (Gustatory receptor 64e)
- Gr66a (Gustatory receptor 66a)
- gsb (gooseberry)
- gsb-n (gooseberry-neuro)
- Gsc (Goosecoid)
- htl (heartless)
- ITP (Ion transport peptide)
- Kap3 (Kinesin associated protein 3)
- LanA (Laminin A)
- LanB1 (LanB1)
- LanB2 (Laminin B2)
- lilli (lilliputian)
- Lk (Leucokinin)
- Met (Methoprene-tolerant)
- NaCP60E (Na channel protein 60E)
- norpA (no receptor potential A)
- Nrg (Neuroglian)
- nSyb (neuronal Synaptobrevin)
- Ntan1 (N-terminal amidohydrolase 1)
- Oamb (Octopamine receptor in mushroom bodies)
- oc (ocelliless)
- Octbeta2R (Octopamine beta2 receptor)
- Or46a (Odorant receptor 46a)
- Or85e (Odorant receptor 85e)
- pk (prickle)
- Pka-C3 (Protein kinase, cAMP-dependent, catalytic subunit 3)
- ppk (pickpocket)
- PRL-1 (PRL-1 phosphatase)
- ptc (patched)
- Ptp99A (Protein tyrosine phosphatase 99A)
- pum (pumilio)
- qvr (quiver)
- Rab1 (Rab1)
- Rab10 (Rab10)
- Rab11 (Rab11)
- Rab14 (Rab14)
- Rab18 (Rab18)
- Rab19 (Rab19)
- Rab2 (Rab2)
- Rab23 (Rab23)
- Rab3 (Rab3)
- Rab30 (Rab30)
- Rab35 (Rab35)
- Rab39 (Rab39)
- Rab4 (Rab4)
- Rab5 (Rab5)
- Rab6 (Rab6)
- Rab7 (Rab7)
- Rab8 (Rab8)
- Rab9 (Rab9)
- RabX1 (RabX1)
- RabX4 (RabX4)
- RabX6 (RabX6)
- RapGAP1 (Rap GTPase activating protein 1)
- repo (reversed polarity)
- Rh5 (Rhodopsin 5)
- Rh6 (Rhodopsin 6)
- rk (rickets)
- robo1 (roundabout 1)
- Rop (Ras opposite)
- sd (scalloped)
- Sema1a (Semaphorin 1a)
- Sh (Shaker)
- shot (short stop)
- smid (smallminded)
- SrpRalpha (Signal recognition particle receptor alpha)
- stan (starry night)
- Ten-m (Tenascin major)
- tim (timeless)
- tj (traffic jam)
- Tmc (Transmembrane channel-like)
- trol (terribly reduced optic lobes)
- trp (transient receptor potential)
- tutl (turtle)
- unc-5 (unc-5)
- Unc-76 (Uncoordinated 76)
- upd1 (unpaired 1)
- upd3 (unpaired 3)
- Vdup1 (Vitamin D[[3]] up-regulated protein 1)
- VGlut (Vesicular glutamate transporter)
- Wnt5 (Wnt oncogene analog 5)
- yin (yin)
- yki (yorkie)
- yuri (yuri gagarin)
